# NUGC3

Organism: Homo sapiens
Source: Harmonizome dataset CCLE Cell Line Gene Expression Profiles
Set type: cell line
Association: gene-cell line associations by differential expression of gene across cell lines
Measurement: gene expression by microarray

Human gastric adenocarcinoma cell line established from a 72-year-old male. (BRENDA Tissue and Enzyme Source Ontology, BTO_0002597)

High expression (298):
LYPD5, ZNF470, ZNF283, KISS1, ZNF570, ZNF607, GPKOW, ZBTB12, SLC27A4, MYEOV, IL37, CNBD1, ZNF540, CST8, ATIC, MAGEB2, LOC100505715, CLDN6, GPRC6A, FAM186A, PTGES2, ADAM30, TRAF2, MRPS26, ZNF420,
ZNF404, AAMP, EIF2S2, FILIP1, ZFP30, CD99P1, PRDM11, ZNF571, SSMEM1, INHBA, KRTAP2-1, LHX5, SMPD2, ZNF891, LINC00485, PRICKLE3, CCT4, ASB6, PACSIN3, ADRM1, FMO6P, UBOX5, DDX53, FER, IL1A,
HSD11B1, CYB5R5, ILKAP, GLRA1, PIGU, TAF1A, UTS2, NDC1, C1GALT1C1, CTSZ, CDS2, ITGB1BP1, LOC100652824, EZR, AKAP12, LRRC42, CKAP2L, FCN2, SNRPB, HBEGF, LOC100507221, MGC27382, CPED1, GLE1, NLRP5,
IL9, ADAMTS12, APLF, TSG101, PCGF1, ZNF569, MAOA, AUP1, ZNF345, TSGA13, ERCC6L, MID2, SLC22A1, TMEM72-AS1, LOC100506271, PRPF6, PSMD1, MBD3L1, FOSL1, ELOA2, GLRA2, APEX2, HS3ST1, CACNG6, FARSB,
PCDHB15, TAS2R13, C1QTNF6, PXN, DYNC2I2, ANGPT2, TNFSF18, TRIML2, FLJ32790, KLC3, TPH1, RRP7A, TUBB4B, SCYL1, RIPK2, IARS2, MSR1, CDC50B, KCNN4, DOLK, THBD, POLM, SLITRK1, GGACT, ZNRD2,
NENF, LSM14B, GJB3, HMGA1, LOC100505727, ZNF670, SPC25, DEFB125, ZNF383, HTR1D, TGFA, RSPH3, STKLD1, KIFC1, NCLN, XGY2, NIF3L1, LOC100506371, IRGM, MBOAT2, NDRG3, LAMC2, SLC46A3, ZNF502, LOC100507530,
PFDN1, ZNF391, TNP2, PSMD14, PNPLA6, OR51B4, RTKN, XAB2, COQ5, DHX35, TRMT6, SMCO1, PCDHB11, IL1B, TYW1, FLNB, PGAP2, FNDC11, MMP9, TARS1, PAXX, HJURP, MRPL2, ACTR5, LIPT1,
ATF6B, ZFP82, MRPL43, METTL18, HDAC6, HMGCS1, SIGIRR, LINC00307, MAGEA1, VCF2, DARS1, TIMM17B, ADAM3A, TSNARE1, MRPL37, PTPRF, ZNF614, C6orf136, ADISSP, ADH4, UBE2C, OPTC, ZMYND19, CCL20, NOL10,
BCL7C, TRIP10, SDR9C7, C4BPB, KIF18A, ZDHHC12, DOCK9, SERPINB11, DNPEP, MTNR1A, OR5E1P, MOGS, DTD1, PATE2, RABL6, SOX30, INSRR, APOBEC4, RPL37A, AHCTF1, SKA3, BROX, ZFR, PORCN, PCDHGA11,
OTUB1, VSTM1, GNAO1-AS1, OR2J2, ALPP, PIWIL1, OR10C1, SNX14, ZNF501, ADH1A, EBP, THAP4, ZNF280A, UPK2, OTX1, TTK, LOC100130938, IQCF5, TRAV8-1, SH3GLB2, PIGA, LMOD3, SLC17A5, ZNF479, KIF14,
ORC3, TEX56P, DDX31, UBA1, NSFL1C, DDRGK1, FLNB-AS1, LOC100507330, GBP5, ZNF165, NFKBIL1, EDF1, ETNK2, EI24, PTRH1, GLO1, SBNO2, ADAM15, CYP3A7, MIR205, KATNA1, TMEM203, SAMD10, C10orf55, IQCF4P,
EPHA2, CGAS, HTRA2, H2AX, ADAM8, GALP, KRABD1-AS1, FBXO28, ZNF140, IQGAP3, H19, METRNL, C8orf34, TOR1AIP1, MS4A12, SPIN4, GCFC2, XG, CSE1L, TAAR8, SLC10A1, VNN1, GATA5

Low expression (198):
WASHC5, DUS2, PSKH2, LOC100130856, CIDEC, MMP12, IFNW1, UBE4B, ZMYM4, FGFR1OP2, FGG, CEP41, ACYP2, PARP6, UROC1, EP300, CCDC167, OR5L2, KLHL4, SETD1B, ANKMY1, BBS10, NDST3, BRD7, CBX4,
PCNX1, HERC2, C1QTNF3, ZNF518A, ARHGEF10, RAB12, SLC25A46, TRAV10, ISX, GNPDA2, LOC100507283, PRKACB, TMEM35B, CREBBP, SPANXA2-OT1, CRCT1, SLC9A3, KANSL1, RFX7, REG1B, KIAA1614, OR7D2, DGCR5, GCSAML, BDH2,
TMCO1, SLC1A4, DYNC2I1, CSN1S1, MTERF2, CCDC91, TTPA, KMT2C, C5AR2, SLC38A12, FAM53C, WNK1, PXDNL, C6orf118, GNE, TBCEL, ARID2, NHLH1, MARCHF11, LDHAL6B, LRRC14, MDS2, FADS2, IVD, ZBTB8B,
C16orf86, GABRP, FKRP, SCTR, CDNF, CFAP52, GOSR1, PTCD2, ZNF274, EHHADH, LOC100506606, NUDT13, SYNRG, LOC148709, DCAF5, KIRREL3-AS3, GMFG, ZC3H4, DPH5, MYT1L, CPEB4, POLR2C, ZNF652, SLC9A3-OT1, KIT,
FKBP11, MATN1, CEL, KIR3DL1, BMP5, SCAF4, LY6H, SNX4, GDF11, LOC100505811, ERC1, CSPP1, CUX1, BMP8B, ARL9, ENDOV, LOC400654, PURG, CNTN6, PCSK2, TET1, ARFGEF1, CRYBA4, UBN1, BPTF,
GAA, NSF, DTWD2, DNASE1L2, EPM2AIP1, MLH1, OR5I1, ABRA, D2HGDH, H1-9P, ZNF789, PAK1, BAG2, MON2, RASGEF1C, SSH2, DEFB121, NMBR, RTL3, MSL1, FLJ35816, GRB2, PLPPR4, PCSK1, UMOD,
SMG1, ARMC1, VPS9D1, HSD17B3, PHF21A, REG1A, MTX3, CSNK1G1, NUDT4, LDAH, HMGXB3, AUTS2, GALNT17, MISO1, L3MBTL1, ARGLU1-DT, ANKRD53, LINC00310, LHX4, HEATR6, GALNS, ACTRT2, OPN5, VCPIP1, LOC100507156,
MMP7, CYP4Z2P, IL17B, DCAF4L2, RYR1, PCBP3, MGRN1, YTHDF3, NIBAN3, RSPO2, SOS1, CSH1, BOLA1, TINAG, PPM1M, IGHV1-2, ZCCHC13, EFCAB13, AGBL2, MYH15, LOC90784, C6, MLF1
